Angiotensin-Converting Enzyme Inhibitors
Homo sapiens, Enrichr library PhenGenI Association 2021

Set type: genes mapped to variants associated with a trait
Resource: https://www.ncbi.nlm.nih.gov/gap/phegeni

Genes (93):
- ABCB5 (ATP binding cassette subfamily B member 5)
- ACOT11 (acyl-CoA thioesterase 11)
- ACTR3B (actin related protein 3B)
- ACTR3C (actin related protein 3C)
- ANAPC10 (anaphase promoting complex subunit 10)
- ANKS1B (ankyrin repeat and sterile alpha motif domain containing 1B)
- ARL2BPP5 (ARF like GTPase 2 binding protein pseudogene 5)
- ASIC2 (acid sensing ion channel subunit 2)
- ASXL2 (ASXL transcriptional regulator 2)
- ATP6V0E2 (ATPase H+ transporting V0 subunit e2)
- CACNG1 (calcium voltage-gated channel auxiliary subunit gamma 1)
- CDH9 (cadherin 9)
- CDRT15P3 (CDRT15 pseudogene 3)
- CLASP1 (cytoplasmic linker associated protein 1)
- CNTNAP2 (contactin associated protein 2)
- COP1 (COP1 E3 ubiquitin ligase)
- CSMD1 (CUB and Sushi multiple domains 1)
- DNAJC16 (DnaJ heat shock protein family (Hsp40) member C16)
- DPP6 (dipeptidyl peptidase like 6)
- DTNB (dystrobrevin beta)
- EPHA4 (EPH receptor A4)
- FAM135B (family with sequence similarity 135 member B)
- FNDC3A (fibronectin type III domain containing 3A)
- GABRG2 (gamma-aminobutyric acid type A receptor subunit gamma2)
- GALNTL6 (polypeptide N-acetylgalactosaminyltransferase like 6)
- GYS2 (glycogen synthase 2)
- HHAT (hedgehog acyltransferase)
- HHIP (hedgehog interacting protein)
- HMGB3P8 (high mobility group box 3 pseudogene 8)
- HSPD1P22 (heat shock protein family D (Hsp60) member 1 pseudogene 22)
- HSPD1P5 (heat shock protein family D (Hsp60) member 1 pseudogene 5)
- IGBP1P5 (IGBP1 pseudogene 5)
- KCNA1 (potassium voltage-gated channel subfamily A member 1)
- KCNA5 (potassium voltage-gated channel subfamily A member 5)
- KCNIP4 (potassium voltage-gated channel interacting protein 4)
- KCNMB2 (potassium calcium-activated channel subfamily M regulatory beta subunit 2)
- KIF2A (kinesin family member 2A)
- KIF3C (kinesin family member 3C)
- KLHL3 (kelch like family member 3)
- LARGE1 (LARGE xylosyl- and glucuronyltransferase 1)
- LINC00290 (long independently transcribed non-coding RNA 290)
- LINC00673 (long independently transcribed non-coding RNA 673)
- LMO4 (LIM domain only 4)
- LOC147004
- MBOAT1 (membrane bound glycerophospholipid O-acyltransferase 1)
- MIR3924 (microRNA 3924)
- MIR4268 (microRNA 4268)
- MIR4275 (microRNA 4275)
- MIR4533 (microRNA 4533)
- MIR6082 (microRNA 6082)
- MIR7160 (microRNA 7160)
- MIR8063 (microRNA 8063)
- MRPL42P4 (mitochondrial ribosomal protein L42 pseudogene 4)
- MSNP1 (moesin pseudogene 1)
- MTCO2P1 (MT-CO2 pseudogene 1)
- NAALADL2 (N-acetylated alpha-linked acidic dipeptidase like 2)
- NEDD9 (neural precursor cell expressed, developmentally down-regulated 9)
- NIBAN1 (niban apoptosis regulator 1)
- OTUD4 (OTU deubiquitinase 4)
- PBX1 (PBX homeobox 1)
- PDE11A (phosphodiesterase 11A)
- PIP5K1B (phosphatidylinositol-4-phosphate 5-kinase type 1 beta)
- PKD1L2 (polycystin 1 like 2 (gene/pseudogene))
- PNLIP (pancreatic lipase)
- PNP (purine nucleoside phosphorylase)
- PSME2P2 (proteasome activator subunit 2 pseudogene 2)
- PSMF1 (proteasome inhibitor subunit 1)
- RBFOX3 (RNA binding fox-1 homolog 3)
- RNASE10 (ribonuclease A family member 10 (inactive))
- RPL36AP10 (ribosomal protein L36a pseudogene 10)
- RPL8P4 (ribosomal protein L8 pseudogene 4)
- RPS15P8 (ribosomal protein S15 pseudogene 8)
- RPS23P4 (ribosomal protein S23 pseudogene 4)
- SAP30L (SAP30 like)
- SH2B1 (SH2B adaptor protein 1)
- SLA (Src like adaptor)
- SLC38A6 (solute carrier family 38 member 6)
- SOX9 (SRY-box transcription factor 9)
- SPOCK1 (SPARC (osteonectin), cwcv and kazal like domains proteoglycan 1)
- TESK2 (testis associated actin remodelling kinase 2)
- TG (thyroglobulin)
- TGFA (transforming growth factor alpha)
- TGFBR1 (transforming growth factor beta receptor 1)
- THAP12P5 (THAP domain containing 12 pseudogene 5)
- TNS3 (tensin 3)
- TPM3P7 (tropomyosin 3 pseudogene 7)
- TPTE2P6 (TPTE2 pseudogene 6)
- TRI-TAT2-1 (tRNA-Ile (anticodon TAT) 2-1)
- VN1R19P (vomeronasal 1 receptor 19 pseudogene)
- VPS13B (vacuolar protein sorting 13 homolog B)
- WRN (WRN RecQ like helicase)
- ZFP36L2 (ZFP36 like 2 zinc finger CCCH-type)
- ZWINT (ZW10 interacting kinetochore protein)
